regulation of endocytic recycling
Bos taurus, Gene Ontology annotations

Any process that modulates the frequency, rate or extent of endocytic recycling.

Identifier: GO:2001135
Parent terms: is a regulation of intracellular transport; is a regulation of vesicle-mediated transport
Regulates: regulates endocytic recycling
Child terms with annotated genes: regulation of endosome to plasma membrane protein transport (3); negative regulation of endocytic recycling (2); positive regulation of endocytic recycling (5)
Aspect: biological process
Evidence codes: IBA biological aspect of ancestor; IEA electronic annotation; ISS sequence or structural similarity

Genes annotated directly (4):
- INPP5F (inositol polyphosphate-5-phosphatase F): involved in, IBA; IEA
- PLA2G3 (phospholipase A2 group III): involved in, IEA; ISS
- RAB11A (RAB11A, member RAS oncogene family): involved in, ISS
- RAB11B (RAB11B, member RAS oncogene family): involved in, ISS; IEA

Genes annotated directly: involved in, IEA (4):
NDRG4, SH3TC2, POPDC1, ATP9A

Further genes annotated to more specific terms (8):
ACTN2, AKAP5, ALDH7A1, ARHGAP1, ARHGAP44, EHD1, EIPR1, SORL1
